Transcription factor: FEZF2 (FEZ family zinc finger 2)
Species: Homo sapiens
Database: ChEA3 tissue library, muscle
Content: genes co-expressed with the factor in samples of this tissue

Co-expressed genes (300):
FOXB2, SP8, AC005682.6, ZFHX3, NOVA2, POU3F3, AC004945.1, RP11-420B22.2, RP11-861L17.2, CST2, PYDC2, AKR1E2, RP11-307I2.1, GSG1L, H4C2, PAMR1, RP11-24B13.2, AC006509.7, RP11-390P2.2, RP11-586K12.5, EYA1, RP11-179A10.2, RPS20P2, RPS20P35, VSX2,
RP11-290O12.1, HTATSF1P1, CHCHD4P5, Z97634.3, SPATA4, CCNI2, RP11-390K5.1, AC016700.6, TMPRSS11GP, HS3ST4, SCYL3, RAX, FJX1, LOXL3, RP11-12A20.13, STUM, SOX2, TMPRSS11CP, SDHCP1, UBE2CP3, CH507-152C13.3, RPS23P8, RPL39P3, NUTF2P5, RPS6P7,
RP11-98E6.1, SLC60A2P1, XXBAC-BPG246D15.9, ZNF333, RP11-299A16.1, DCD, SPATA17, UBXN6, GOLGA3, ATP6V1A, RP11-384A12.1, DAPL1, SOCS5, POU3F2, RP11-395C17.1, KLHL36, AC005255.3, RP11-761N21.2, SLC26A1, RP11-113I24.1, AC007279.2, MTND6P10, RAF1P1, RP11-1217F2.18, RP11-328L11.1,
ZNF8-ERVK3-1, SLC2A13, RP11-358L22.2, H2BC10, RPL41P2, RIT1, DYNC1H1, RP11-154D6.2, C2CD2, PRELID2, SUCNR1, MYADML, GTF3AP1, MSR1, HLA-Z, RP11-235P11.1, RP11-484L7.1, RP11-467J12.3, CRABP1, CRB1, AC007312.3, TLN1, RP11-694O4.1, RP1-190J20.2, RP11-344L13.1,
GAPDHP55, CTBP2P8, FRRS1, CCDC74BP1, RP5-994D16.11, HHIPL1, NRP1, CTD-2375G15.1, CTD-2224J9.4, ATOH7, LCMT2, GARIN2, PLD5, RAP2B, RP11-439M15.1, BACH1, RP11-541M12.3, RGS12, MTND6P13, RP11-478C1.8, RNF152, NF1P3, DPYSL2, NBAS, ERLN,
PPP1R3G, RGS16, FLNA, RP6-166C19.22, FBN1, KLHL11, PAFAH1B2, TAGLN3, RP11-402L5.2, HGF, PRKG2, H2AC20, PSD3, ZNF688, PTEN, SLC4A7, HERC2P11, AC006195.2, ANKRD30BL, H2AC19, MMAB, SLC30A7, H4C4, SENP5, MTND1P23,
TMX2P1, SNX25, H4C14, AP000619.5, WDR36, NALCN, POU4F2, GLUD1, RP13-93L13.2, RP11-293K19.1, ARRDC3, PAX6, SLC9A7, CLTC, MTMR4, RP11-12A20.4, TINAGL1, SEC23A, RP11-1217F2.17, RP11-1G11.2, H4C8, PCDHA1, ANKRD13D, GALNT6, ESYT1,
H2AC6, GCNT4, RBM22P2, MICG, RP11-768G7.1, RHD, GALNT5, LYPD4, DOCK5, CEACAMP8, ACER2, BTN3A2, BANP, RP11-354K4.1, HNRNPDP2, THBS2, DYNC2H1, EDEM3, PLSCR5, RP11-404E12.1, SHH, ADAMTS18, CARNMT1, RAPGEF5, GNRHR,
RP11-491H9.3, XYLT2, H2AC14, COL6A3, MTND2P6, SLC39A11, NPTX1, HNRNPA1P40, PDE7B, SNRPCP4, RP1-34B20.21, MIXL1, RP5-928E24.4, SURF4, PLEC, RP11-474D14.2, PFKL, BEX3, NTN3, RP11-567B20.2, SLC39A9, AC026271.5, RP6-191P20.3, BLID, B3GAT2,
CAPN12, PLAT, RP11-331F4.4, WDFY1, SRGAP1, AXL, TMPRSS11D, STT3B, RP11-809N8.6, ZSCAN20, TMTC3, TRPC4, TYR, ITGB8, RP11-780M14.1, HPS3, HDLBP, ARHGEF26, LENG9, PTK2, PIGN, RP11-185J20.2, RP11-331O9.2, TRIM35, TBR1,
RP11-563H6.1, CHCHD3P2, POMK, HES5, U51561.1, AC073055.2, FGF19, CRYBA1, ITPR1, CTC-340A15.1, ZNF460, IFNE, SLC25A39P1, ATP8B1, LMNA, PDGFRA, MRPL57P8, AC127070.1, CAVIN3, RP11-292B8.2, RP11-317B17.4, CTRB1, RP3-468B3.4, LAMA4, RPS29P24,
LAMC1, BTBD10, RAB8B, SLC35F5, CTRB2, FES, NOTCH2, DOCK7, RNF215, CYFIP1, DNM1P47, GALNT4, CLPS, CH17-8C20.4, BMAL2, CTD-2272G21.1, H3C15, H3C14, KCNS2, ENPP7P12, COPA, RP11-451H23.1, RXFP4, SOCS2, IER5L
